# leading strand elongation

Organism: Homo sapiens
Source: Gene Ontology annotations
Aspect: biological process
Evidence codes: IBA biological aspect of ancestor; IDA direct assay

The process in which an existing DNA strand is extended continuously in a 5' to 3' direction by activities including the addition of nucleotides to the 3' end of the strand, complementary to an existing template, as part of DNA replication. Leading strand elongation proceeds in the same direction as the replication fork.

Genes annotated directly (4):
- PCNA (proliferating cell nuclear antigen): involved in, IBA
- POLA1 (DNA polymerase alpha 1, catalytic subunit): involved in, IDA PMID:2175912; IDA PMID:7910375; IBA
- POLE (DNA polymerase epsilon, catalytic subunit): involved in, IBA
- POLE3 (DNA polymerase epsilon 3, accessory subunit): involved in, IBA

Identifier: GO:0006272
Parent terms: is a DNA strand elongation involved in DNA replication
